GO term: heparan sulfate 6-sulfotransferase activity
Species: Macaca mulatta
Database: Gene Ontology annotations
Description: Catalysis of the reaction: alpha-D-glucosaminyl-[heparan sulfate](n) + 3'-phosphoadenylyl sulfate = 6-sulfo-alpha-D-glucosaminyl-[heparan sulfate](n) + adenosine 3',5'-bisphosphate + H+.
Identifier: GO:0017095
Synonyms: heparan sulfate 6-O-sulfotransferase activity; heparan sulphate 6-O-sulphotransferase activity
Parent terms: is a heparan sulfate sulfotransferase activity
Aspect: molecular function
Evidence codes: IBA biological aspect of ancestor; IEA electronic annotation

Genes annotated directly (3):
- HS6ST1 (heparan sulfate 6-O-sulfotransferase 1): enables, IEA; IBA
- HS6ST2 (heparan sulfate 6-O-sulfotransferase 2): enables, IBA; IEA
- HS6ST3 (heparan sulfate 6-O-sulfotransferase 3): enables, IBA; IEA
